Gene list: PMC10898159__F3
Species: Homo sapiens
Database: Harmonizome dataset PFOCR Pathway Figure Associations 2024
Description: Mechanism of action of existing drugs targeting KIT expression and mutations (Pathway Figure Optical Character Recognition, )
Study: PMC10898159
Link: https://pfocr.wikipathways.org/figures/PMC10898159__F3.html
Set type: pathway
Association: protein-pathway associations extracted from figures in published literature
Measurement: association by literature curation

Genes (12):
- GLI1 (GLI family zinc finger 1)
- BRD4 (bromodomain containing 4)
- AMPD3 (adenosine monophosphate deaminase 3)
- CDK7 (cyclin dependent kinase 7)
- PTCH1 (patched 1)
- SP1 (Sp1 transcription factor)
- CBL (Cbl proto-oncogene)
- SMO (smoothened, frizzled class receptor)
- FGF2 (fibroblast growth factor 2)
- KIT (KIT proto-oncogene, receptor tyrosine kinase)
- FGFR3 (fibroblast growth factor receptor 3)
- PTCH2 (patched 2)
